Organism: Mus musculus
Source: CellMarker 2.0
Tissue: Skin
Condition: Melanoma

Marker genes (1):
- Itgax (integrin alpha X): experiment (PMID 30462277)

Cell type: Dendritic cell, Skin, Melanoma
Cell Ontology: CL:0000451
Papers: scFTD-seq: freeze-thaw lysis based, portable approach toward highly distributed single-cell 3' mRNA profiling. Nucleic acids research 2019 (PMID 30462277)
